Schwann cell proliferation
Danio rerio, FishEnrichr library Phenotype GeneRIF

Set type: genes linked to the term through PubMed papers that mention both

Genes (10):
adgrg1, dcc, dync1h1, erbb3a, gle1, gna12a, gna13a, lama2, nrg1, pes1
